PD135208
Homo sapiens, Probes & Drugs

Targets (4):
- JAK1 (Janus kinase 1): covalent; biochemical pActivity 6.58
- JAK2 (Janus kinase 2): covalent; biochemical pActivity 5.98
- JAK3 (Janus kinase 3): covalent; biochemical pActivity 7.22
- TYK2 (tyrosine kinase 2): covalent; biochemical pActivity 5.7
